3'-phosphoadenosine 5'-phosphosulfate transmembrane transporter activity
Saccharomyces cerevisiae S288C, Gene Ontology annotations

Enables the transfer of 3'-phosphoadenosine 5'-phosphosulfate, a naturally occurring mixed anhydride synthesized from adenosine 5'-phosphosulfate, from one side of a membrane to the other.

Identifier: GO:0046964
Synonyms: 3'-phosphoadenosine 5'-phosphosulphate transporter activity; adenosine 3'-phosphate 5'-phosphosulfate transmembrane transporter activity; PAPS transporter activity
Parent terms: is a adenine nucleotide transmembrane transporter activity; is a purine ribonucleotide transmembrane transporter activity; is a sulfur compound transmembrane transporter activity
Aspect: molecular function
Evidence codes: IBA biological aspect of ancestor; IDA direct assay

Genes annotated directly (1):
- MRX21 (Mrx21p): enables, IDA PMID:24296033; IBA
